# miR-200

Organism: Mus musculus
Source: miRecords validated targets

Validated targets (1):
- Zeb2 (zinc finger E-box binding homeobox 2): PMID 18381893
